Organism: Homo sapiens
Source: DGIdb

Targets (5):
- SLCO2B1 (solute carrier organic anion transporter family member 2B1): PharmGKB
- HRH1 (histamine receptor H1): inhibitor; ChEMBL, GuideToPharmacology, TEND, TTD, TdgClinicalTrial
- ALOX15 (arachidonate 15-lipoxygenase): DTC
- CCL17 (C-C motif chemokine ligand 17): NCI
- ABCB1 (ATP binding cassette subfamily B member 1): NCI

Compound: FEXOFENADINE HYDROCHLORIDE
